# HTLV-I infection

Organism: Homo sapiens
Source: miEAA, miRPathDB KEGG mature

microRNAs (117):
hsa-miR-200b-3p, hsa-miR-15a-5p, hsa-miR-449a, hsa-miR-212-3p, hsa-miR-200c-3p, hsa-miR-30a-3p, hsa-miR-34b-5p, hsa-miR-29c-3p, hsa-miR-16-5p, hsa-miR-376c-3p, hsa-miR-487b-3p, hsa-miR-185-5p, hsa-miR-203a-3p, hsa-miR-221-3p, hsa-miR-34a-3p, hsa-miR-3648, hsa-miR-223-3p, hsa-miR-1199-3p, hsa-miR-203a-5p, hsa-miR-4804-5p, hsa-miR-21-5p, hsa-miR-138-5p, hsa-miR-26a-5p, hsa-miR-146a-5p, hsa-miR-106b-5p,
hsa-miR-892b, hsa-miR-126-3p, hsa-miR-198, hsa-miR-29b-3p, hsa-miR-15b-5p, hsa-miR-27b-3p, hsa-miR-34c-5p, hsa-miR-145-3p, hsa-miR-125b-5p, hsa-miR-590-5p, hsa-miR-206, hsa-miR-196b-5p, hsa-miR-3134, hsa-miR-422a, hsa-miR-148a-3p, hsa-miR-7107-3p, hsa-miR-96-5p, hsa-miR-200a-3p, hsa-let-7a-3p, hsa-miR-214-3p, hsa-miR-1909-3p, hsa-miR-28-3p, hsa-miR-22-3p, hsa-miR-4783-5p, hsa-miR-6722-3p,
hsa-miR-935, hsa-miR-139-5p, hsa-miR-572, hsa-miR-130a-3p, hsa-miR-9-5p, hsa-miR-145-5p, hsa-miR-543, hsa-miR-451a, hsa-miR-132-3p, hsa-miR-204-3p, hsa-miR-5089-3p, hsa-miR-143-3p, hsa-miR-4693-3p, hsa-miR-29b-1-5p, hsa-miR-30a-5p, hsa-miR-4632-3p, hsa-miR-195-5p, hsa-miR-494-3p, hsa-miR-27a-3p, hsa-miR-4643, hsa-miR-10b-5p, hsa-let-7g-5p, hsa-miR-34a-5p, hsa-miR-323a-3p, hsa-miR-199a-5p,
hsa-miR-944, hsa-miR-1255b-2-3p, hsa-miR-101-3p, hsa-miR-152-3p, hsa-miR-346, hsa-miR-574-3p, hsa-miR-106a-5p, hsa-miR-150-3p, hsa-miR-2909, hsa-miR-28-5p, hsa-miR-6753-3p, hsa-miR-224-5p, hsa-miR-16-1-3p, hsa-miR-193b-3p, hsa-miR-182-5p, hsa-miR-181a-5p, hsa-miR-429, hsa-miR-3144-3p, hsa-miR-124-3p, hsa-miR-497-5p, hsa-miR-23b-3p, hsa-miR-324-3p, hsa-miR-24-3p, hsa-miR-7-5p, hsa-miR-155-5p,
hsa-miR-93-5p, hsa-miR-4671-5p, hsa-miR-503-5p, hsa-miR-188-5p, hsa-miR-29a-3p, hsa-miR-708-5p, hsa-miR-184, hsa-miR-663a, hsa-miR-125a-5p, hsa-miR-516a-5p, hsa-miR-19a-3p, hsa-miR-17-5p, hsa-let-7f-2-3p, hsa-miR-365a-3p, hsa-miR-18a-5p, hsa-miR-95-3p, hsa-miR-193a-3p
